Organism: Homo sapiens
Source: Gene Ontology annotations
Aspect: biological process
Evidence codes: IMP mutant phenotype

Genes annotated directly (2):
- KLHL3 (kelch like family member 3): involved in, IMP PMID:22406640; IMP PMID:23453970; IMP PMID:23576762
- WNK4 (WNK lysine deficient protein kinase 4): involved in, IMP PMID:23453970; IMP PMID:23576762

Further genes annotated to more specific terms (1):
- PKD1 (polycystin 1, transient receptor potential channel interacting)

GO term: distal tubule morphogenesis
The process in which the anatomical structures of a distal tubule are generated and organized. The distal tubule is a nephron tubule that begins at the macula densa and extends to the connecting tubule.
Identifier: GO:0072156
Parent terms: is a nephron tubule morphogenesis; part of distal tubule development
Child terms with annotated genes: metanephric distal tubule morphogenesis (1)
